# regulation of pathway-restricted SMAD protein phosphorylation (GO:0060393)

Organism: Homo sapiens
Source: miEAA, GO Annotations indirect mature

microRNAs (81):
- hsa-let-7b-5p
- hsa-let-7i-5p
- hsa-miR-1-3p
- hsa-miR-1185-5p
- hsa-miR-1255a
- hsa-miR-1255b-5p
- hsa-miR-1275
- hsa-miR-1304-3p
- hsa-miR-132-3p
- hsa-miR-137-3p
- hsa-miR-140-5p
- hsa-miR-193b-5p
- hsa-miR-199a-5p
- hsa-miR-199b-5p
- hsa-miR-200b-3p
- hsa-miR-200c-3p
- hsa-miR-212-3p
- hsa-miR-22-3p
- hsa-miR-2392
- hsa-miR-24-3p
- hsa-miR-296-5p
- hsa-miR-30c-1-3p
- hsa-miR-30c-2-3p
- hsa-miR-3125
- hsa-miR-3151-5p
- hsa-miR-3170
- hsa-miR-324-5p
- hsa-miR-326
- hsa-miR-330-5p
- hsa-miR-342-3p
- hsa-miR-34a-5p
- hsa-miR-3605-5p
- hsa-miR-3679-5p
- hsa-miR-3916
- hsa-miR-4284
- hsa-miR-4302
- hsa-miR-4320
- hsa-miR-4447
- hsa-miR-4472
- hsa-miR-4525
- hsa-miR-4665-5p
- hsa-miR-4667-5p
- hsa-miR-4700-5p
- hsa-miR-4723-5p
- hsa-miR-4733-5p
- hsa-miR-4772-3p
- hsa-miR-4781-5p
- hsa-miR-4803
- hsa-miR-484
- hsa-miR-486-3p
- hsa-miR-491-5p
- hsa-miR-5010-5p
- hsa-miR-5090
- hsa-miR-5187-5p
- hsa-miR-542-3p
- hsa-miR-5698
- hsa-miR-574-3p
- hsa-miR-625-5p
- hsa-miR-637
- hsa-miR-6501-3p
- hsa-miR-6721-5p
- hsa-miR-6731-5p
- hsa-miR-6742-5p
- hsa-miR-6775-5p
- hsa-miR-6788-5p
- hsa-miR-6796-5p
- hsa-miR-6855-5p
- hsa-miR-6859-5p
- hsa-miR-6870-3p
- hsa-miR-6870-5p
- hsa-miR-6871-5p
- hsa-miR-6878-5p
- hsa-miR-6890-3p
- hsa-miR-7111-5p
- hsa-miR-7155-5p
- hsa-miR-744-5p
- hsa-miR-8085
- hsa-miR-8089
- hsa-miR-8485
- hsa-miR-873-5p
- hsa-miR-874-3p
